# transcription elongation by RNA polymerase I

Organism: Bos taurus
Source: Gene Ontology annotations
Aspect: biological process
Evidence codes: IBA biological aspect of ancestor; IEA electronic annotation

The extension of an RNA molecule after transcription initiation and promoter clearance at an RNA polymerase I specific promoter by the addition of ribonucleotides catalyzed by RNA polymerase I.

Genes annotated directly (2):
- POLR1D (RNA polymerase I and III subunit D): involved in, IBA
- POLR2E (RNA polymerase II, I and III subunit E): involved in, IEA; IBA

Genes annotated directly: involved in, IEA (7):
- POLR1A (RNA polymerase I subunit A)
- POLR1C (RNA polymerase I and III subunit C)
- POLR1G (RNA polymerase I subunit G)
- POLR1H (RNA polymerase I subunit H)
- POLR2H (RNA polymerase II, I and III subunit H)
- POLR2K (RNA polymerase II, I and III subunit K)
- POLR2L (RNA polymerase II, I and III subunit L)

Identifier: GO:0006362
Synonyms: RNA elongation from Pol I promoter; transcription elongation from RNA polymerase I promoter
Parent terms: is a DNA-templated transcription elongation; part of transcription by RNA polymerase I
